Regulator: Uimc1 (ubiquitin interaction motif containing 1)
Species: Mus musculus
Database: RegNetwork

Targets (7):
- Ube2i (ubiquitin-conjugating enzyme E2I)
- Babam1 (BRISC and BRCA1 A complex member 1)
- Bard1 (BRCA1 associated RING domain 1)
- Sumo1 (small ubiquitin-like modifier 1)
- Sumo3 (small ubiquitin-like modifier 3)
- Ubc (ubiquitin C)
- Atm (ataxia telangiectasia mutated)
